Organism: Homo sapiens
Source: Enrichr library Rummagene kinases
Set type: gene sets mined from supplementary tables of open-access papers
Resource: https://rummagene.com/

Genes (236):
SLITRK4, COL11A1, ABCA6, SLIT3, UNC80, SMAD4, ANK2, PTPRZ1, CDH10, DNAH17, SALL1, CDH4, WDR87, ITIH5, DNAH9, CDH22, ZNF804B, XKR7, KIAA1549, PCDH7, ABCA12, NYAP2, ADGRL2, DNAH8, GRM7,
CYP7B1, CSMD1, DCLK1, TRRAP, PRKDC, PCLO, FBN2, PCDH10, SDK1, CDH18, MYH7, DPP10, SPTA1, PIK3CA, ADGRL3, ZFP64, OTOF, NTRK3, AHNAK, AASS, CDH2, ADGRV1, PLEC, SOX9, TOP1,
PDZD2, KIAA1755, ERBB2, SCN9A, DLG2, MROH2B, KIF1A, JPH2, RYR1, MYLK2, IRS4, NSD3, LAMA5, ASXL1, THSD7A, TRPS1, NRAS, PCSK5, HYDIN, PTK6, KIF2B, ROBO1, SFMBT2, PDZRN4, YWHAB,
DNAH7, MYO18B, EVC2, CPLANE1, ROS1, KCNQ3, MYO16, CDH9, TENM2, VCAN, GNAS, CSMD3, CNTNAP4, TANC2, PTPRS, MEFV, MED13, CCDC141, DSCAM, DNAH11, TAF1L, XIRP2, HECW1, DNAH5, DYNC2H1,
NRBP2, TNS1, PAPPA2, TAF1, ARFGEF2, TP53, PKHD1L1, LRP1B, SS18L1, PPFIA2, LRRK2, GLI3, ROBO2, TENM4, NME8, HTR5A, COL22A1, ASTN1, DOCK2, MPDZ, TTN, COL6A3, BACH2, RECQL4, ZFP36L2,
PCDH9, GRIA1, ADAMTS20, COL6A6, FAT4, MAN2B1, SACS, ADAMTS10, MTUS2, PKHD1, SRMS, TENM1, ZFPM2, NEB, KCNT2, KMT2C, LRP2, LRRIQ1, ADAMTS12, SESTD1, ZNF536, COL5A1, MTCL2, WDR17, SRC,
CHST2, TCF7L2, RYR3, TPO, ATP10A, ZFHX4, RYR2, NBEA, BAHCC1, COL14A1, ATM, CDX2, SPEG, PTPRT, ASCC3, PEG3, FBN1, ABCA13, CELSR3, ZNFX1, ADAMTS5, NALCN, FLT4, EPHA5, CSMD2,
CHD6, ADAMTS2, NBN, BRCA2, STK4, DMD, BCL9L, MTOR, SDK2, KIAA1671, FAT3, SLITRK5, RTEL1, APOB, MET, WDFY4, FGFR1, CACNA1G, SCN10A, SGK2, COL6A1, MAGEC2, SORCS1, IRS2, CNTN1,
APC, KCNQ5, PCDH15, MUC16, PHEX, RELN, FNDC1, ZNF831, DST, COL12A1, MYH7B, BIRC6, EPHA3, PCDH17, FBXW7, RIMS2, HCK, UNC13C, SYNE1, MYO5A, MAP2, NAV3, USH2A, PLAG1, MAFB,
ANKRD11, NRXN1, ADCK5, CD163, OBSCN, CNTNAP2, MYO3A, HMCN1, TRHDE, COX6C, PREX2

Gene list: PMC4878148-NIHMS710492-supplement-supp tables.xlsx-Supplementary Table 7-Supplementary Table 7 Integration Of Somatic Alterations With Tumorgraft Response To anti-EGFR Blockade EGFR
Study: PMC4878148
